Organism: Saccharomyces cerevisiae
Source: YeastEnrichr library KEGG 2019
Set type: genes taking part in a curated pathway

Genes (14):
- DPL1 (sphinganine-1-phosphate aldolase DPL1)
- ISC1 (inositol phosphosphingolipid phospholipase)
- LAC1 (sphingosine N-acyltransferase LAC1)
- LAG1 (sphingosine N-acyltransferase LAG1)
- LCB1 (serine C-palmitoyltransferase LCB1)
- LCB2 (serine C-palmitoyltransferase LCB2)
- LCB3 (sphinganine kinase LCB3)
- LCB4 (sphinganine kinase LCB4)
- LCB5 (sphinganine kinase LCB5)
- SUR2 (sphingosine hydroxylase)
- TSC10 (3-dehydrosphinganine reductase)
- YDC1 (alkaline dihydroceramidase)
- YPC1 (phytoceramidase)
- YSR3 (sphinganine kinase YSR3)

Set: Sphingolipid metabolism
